# regulation of synaptic vesicle clustering

Organism: Macaca mulatta
Source: Gene Ontology annotations
Aspect: biological process
Evidence codes: IEA electronic annotation

Any process that modulates the frequency, rate or extent of synaptic vesicle clustering.

Genes annotated directly (2):
- BRSK1 (BR serine/threonine kinase 1): involved in, IEA
- BRSK2 (BR serine/threonine kinase 2): involved in, IEA

Further genes annotated to more specific terms (3):
- NLGN1 (neuroligin 1)
- CDH2 (cadherin 2)
- NLGN2 (neuroligin 2)

Identifier: GO:2000807
Parent terms: is a regulation of localization
Regulates: regulates synaptic vesicle clustering
Child terms with annotated genes: positive regulation of synaptic vesicle clustering (3)
